# 15-oxoprostaglandin 13-reductase [NAD(P)+] activity

Organism: Gallus gallus
Source: Gene Ontology annotations
Aspect: molecular function
Evidence codes: IBA biological aspect of ancestor; IEA electronic annotation

Catalysis of the reaction: 13,14-dihydro-15-oxo-prostaglandin E2 + NAD(P)+ = 15-oxoprostaglandin E2 + H+ + NAD(P)H.

Genes annotated directly (3):
- PTGR1 (Prostaglandin reductase 1): enables, IEA
- PTGR2 (prostaglandin reductase 2): enables, IEA; IBA
- ZADH2 (zinc binding alcohol dehydrogenase domain containing 2): enables, IEA; IBA

Identifier: GO:0047522
Synonyms: (5Z)-(15S)-11alpha-hydroxy-9,15-dioxoprostanoate:NAD(P)+ delta13-oxidoreductase activity; 15-oxo-Delta(13)-prostaglandin reductase activity; 15-oxoprostaglandin 13-oxidase [NAD(P)+] activity; 15-oxoprostaglandin 13-oxidase activity
Parent terms: is a oxidoreductase activity, acting on the CH-CH group of donors, NAD or NADP as acceptor
